# autoimmune optic neuritis

Organism: Homo sapiens
Source: Rat Genome Database disease ontology annotations
Evidence codes: IEP expression pattern

An autoimmune disease of peripheral nervous system that is located in the neuron projection bundle connecting eye with brain.

Genes annotated directly (1):
- NEFH (neurofilament heavy chain): severity, IEP PMID:23316360

Identifier: DOID:0040089
Parent terms: is a autoimmune disease of peripheral nervous system; is a optic neuritis
